Neurod1 (neurogenic differentiation 1) (part 2 of 2)
Mus musculus, TFLink, small- and large-scale evidence

Targets, continued:
Mpv17l Mpzl1 Mpzl3 Mreg Mrfap1 Mrgbp Mri1 Mrln Mrm1 Mrm3 Mrnip Mro Mroh3 Mroh5 Mroh7 Mrpl1 Mrpl11 Mrpl12 Mrpl14 Mrpl15 Mrpl16 Mrpl19 Mrpl2 Mrpl20 Mrpl21
Mrpl27 Mrpl28 Mrpl3 Mrpl30 Mrpl32 Mrpl33 Mrpl34 Mrpl35 Mrpl37 Mrpl38 Mrpl39 Mrpl4 Mrpl42 Mrpl44 Mrpl46 Mrpl48 Mrpl50 Mrpl52 Mrpl55 Mrpl58 Mrpl9 Mrps10 Mrps11 Mrps12 Mrps15
Mrps16 Mrps17 Mrps18a Mrps18c Mrps2 Mrps21 Mrps27 Mrps30 Mrps31 Mrps33 Mrps34 Mrps5 Mrps7 Mrps9 Mrtfa Mrto4 Msh3 Msh5 Msi2 Msl1 Msl3l2 Msmo1 Msrb3 Mt1 Mt2
Mt3 Mta3 Mtarc2 Mtch2 Mtcl1 Mtco1 Mtco2 Mtdh Mterf2 Mterf3 Mterf4 Mtf2 Mtfp1 Mtg1 Mtg2 Mthfd1 Mthfr Mthfsd Mtif2 Mtif3 Mtln Mtmr10 Mtmr14 Mtmr2 Mtmr4
Mtmr6 Mtmr9 Mtnd1 Mtnd2 Mtnd5 Mtnr1a Mto1 Mtor Mtss1 Mttp Mturn Mtus1 Mtx1 Mtx2 Mtx3 Mul1 Mus81 Mutyh Mvb12b Mvd Mvp Mx2 Mxd3 Mxd4 Mxi1
Mxra8 Mybbp1a Mybl2 Mybpc1 Myc Mycbp Mycn Mydgf Myef2 Myg1 Myh10 Myh14 Myh9 Myl12a Myl4 Myl6b Myo15b Myo18a Myo19 Myo1b Myo1c Myo6 Myo9a Myrf Myt1
Myt1l Mzt1 Mzt2 N4bp1 N4bp2 N4bp2l2 Naa20 Naa35 Naa38 Naa50 Naa60 Naaa Nab1 Nab2 Nabp1 Nabp2 Nacc1 Nadsyn1 Nae1 Naf1 Nagk Nagpa Nanos1 Nap1l1 Nap1l5
Napa Napepld Napg Nars1 Nasp Nat9 Natd1 Nav1 Nav2 Naxd Nbea Nbeal1 Nbr1 Ncald Ncam1 Ncapg Ncapg2 Ncaph2 Ncbp2 Ncbp2as2 Ncbp3 Nceh1 Nck2 Nckap5l Nckipsd
Ncln Ncoa2 Ncoa4 Ncoa5 Ncor2 Ncstn Ndc1 Ndel1 Ndnf Ndor1 Ndp Ndrg1 Ndst4 Ndufa1 Ndufa10 Ndufa11 Ndufa2 Ndufa5 Ndufa6 Ndufa7 Ndufa8 Ndufa9 Ndufab1 Ndufaf1 Ndufaf2
Ndufaf3 Ndufaf4 Ndufaf8 Ndufb5 Ndufb6 Ndufb7 Ndufc2 Ndufs1 Ndufs2 Ndufs3 Ndufs4 Ndufs5 Ndufs6 Ndufs7 Ndufv1 Ndufv3 Necap1 Necap2 Nectin2 Nectin3 Nedd1 Nedd8 Nefl Negr1 Neil1
Neil2 Neil3 Nek10 Nek4 Nek9 Nelfa Nelfb Nelfe Nemp1 Neu1 Neurl1a Neurod1 Nexn Nf2 Nfat5 Nfatc2 Nfatc2ip Nfe2l1 Nfia Nfic Nfix Nfkb1 Nfkb2 Nfkbia Nfkbib
Nfkbid Nfkbiz Nfxl1 Nfya Nfyb Nfyc Ngdn Ngrn Nherf2 Nhlrc3 Nhsl1 Niban1 Niban2 Nif3l1 Nifk Ninl Nip7 Nipal3 Nipbl Nipsnap2 Nisch Nit1 Nkap Nkiras1 Nkiras2
Nkrf Nktr Nkx2-2 Nle1 Nlgn1 Nln Nlrp14 Nmbr Nmd3 Nme1 Nme4 Nme5 Nme9 Nmi Nmnat1 Nmral1 Nmt1 Nmt2 Nnat Nnt Noa1 Noazfp Nob1 Noc2l Noc3l
Noct Nol10 Nol11 Nol3 Nol4 Nol4l Nol6 Nol8 Nol9 Nolc1 Nom1 Nono Nop10 Nop14 Nop53 Nop56 Nop58 Nop9 Nopchap1 Nosip Notch1 Notch3 Nova1 Npas2 Npas4
Npat Npdc1 Npepps Nphp1 Nphs1 Nploc4 Npm1 Npnt Npr1 Nptn Nptx1 Nqo1 Nr1d1 Nr1h2 Nr1h3 Nr2c2ap Nr2e1 Nr2f6 Nr3c2 Nr4a1 Nr4a3 Nr6a1 Nrbp1 Nrep Nrf1
Nrip1 Nrtn Nrxn1 Nrxn2 Nrxn3 Nsd3 Nsg2 Nsl1 Nsmaf Nsmce1 Nsmce3 Nsmce4a Nsrp1 Nsun2 Nsun3 Nsun4 Nsun5 Nsun6 Nt5c2 Nt5c3 Nt5dc1 Nt5dc3 Ntan1 Nthl1 Ntm
Ntpcr Ntrk2 Ntrk3 Nuak1 Nuak2 Nub1 Nubp1 Nubp2 Nubpl Nucb1 Nucb2 Nucks1 Nudt13 Nudt4 Nudt5 Nudt6 Nudt9 Nuf2 Nufip1 Nufip2 Numb Numbl Nup133 Nup153 Nup155
Nup160 Nup188 Nup205 Nup214 Nup35 Nup37 Nup42 Nup43 Nup50 Nup58 Nup85 Nup93 Nus1 Nusap1 Nutf2 Nvl Nxf1 Nxn Nxph3 Nyap2 Oacyl Oaf Oard1 Oaz1 Oaz2
Obi1 Obsl1 Ociad1 Ocrl Odad1 Odad2 Odad3 Odad4 Odc1 Odf2 Odr4 Oga Ogdh Ogfod2 Ogg1 Ogt Oip5 Olfml2a Oma1 Opa1 Opa3 Ophn1 Opn5 Optn Or10a3
Or10ak8 Or10p1 Or10s1 Or11q2 Or13a26 Or2w6 Or2y14 Or4c112 Or4c3d Or5m10b Or7e178 Or9q2 Orai1 Orc1 Orc2 Orc3 Orc4 Orc5 Ormdl2 Ormdl3 Os9 Osbp Osbpl10 Osbpl11 Osbpl2
Osbpl3 Osbpl5 Osbpl7 Osbpl8 Osbpl9 Oser1 Osgep Ost4 Ostm1 Otoa Otof Otop2 Otub1 Otud3 Otud4 Otud6a Otud6b Otulinl Oxct1 Oxld1 Oxnad1 Oxr1 Oxsr1 P2rx4 P2ry12
P3h1 P3h4 P4ha1 P4ha2 P4hb Pa2g4 Pabpc4 Pabpc5 Pacc1 Pacrg Pacrgl Pacs2 Pacsin3 Paf1 Pafah1b2 Pafah2 Pag1 Pagr1a Paics Paip2 Paip2b Pak1ip1 Pak4 Palb2 Palld
Palmd Pamr1 Pan2 Pan3 Pank2 Pank3 Pank4 Papola Papolg Paqr7 Paqr9 Pard6b Parg Park7 Parl Parm1 Parn Parp11 Parp3 Parp4 Parp8 Parpbp Pars2 Pask Pate2
Patl1 Patz1 Pax5 Pax6 Paxbp1 Paxip1 Pbk Pcbd1 Pcbd2 Pcbp2 Pcbp4 Pcdh1 Pcdh10 Pcdh17 Pcdh19 Pcdhac1 Pcdhb1 Pcdhb2 Pcdhgc4 Pced1a Pcf11 Pcgf1 Pcid2 Pcif1 Pcm1
Pcmt1 Pcmtd2 Pcna Pcnp Pcnx3 Pcp4 Pcsk2 Pcsk4 Pcsk7 Pctp Pcx Pcyox1 Pdap1 Pdcd10 Pdcd11 Pdcd2 Pdcd2l Pdcd5 Pdcd6ip Pdcd7 Pde10a Pde1c Pde4b Pde4d Pde4dip
Pde6c Pde6d Pde7a Pde9a Pdhb Pdia3 Pdia5 Pdia6 Pdk1 Pdk2 Pdlim3 Pdp2 Pdpk1 Pds5a Pdss2 Pdx1 Pdxdc1 Pdxp Pdzd7 Pdzrn3 Pea15a Pebp1 Pecam1 Peds1 Peg3
Pelp1 Pemt Pepd Per1 Perp Pes1 Pet100 Pex1 Pex10 Pex11a Pex11g Pex14 Pex16 Pex3 Pex5 Pex5l Pex7 Pfas Pfdn2 Pfdn5 Pfkl Pfkm Pfn2 Pfn4 Pgam1
Pgap4 Pgbd1 Pgd Pgf Pgghg Pgk1 Pgm1 Pgm2l1 Pgm3 Pgpep1 Pgrmc1 Pgs1 Phactr1 Phactr4 Phb1 Phb2 Phc2 Pheta1 Phf1 Phf14 Phf19 Phf20 Phf20l1 Phf21a Phf21b
Phf5a Phf6 Phf7 Phf8 Phka2 Phkb Phkg2 Phldb1 Phldb2 Phlpp2 Phospho2 Phrf1 Phtf2 Phyhipl Phykpl Pi4k2a Pi4ka Pi4kb Pias1 Pias2 Picalm Pick1 Pidd1 Pierce2 Piezo2
Pif1 Pigb Pigc Pigf Pigh Pigm Pign Pigo Pigq Pigs Pigt Pigu Pigv Pih1d1 Pik3c2a Pik3c2g Pik3c3 Pik3cg Pik3r2 Pik3r3 Pikfyve Pimreg Pin1 Pin4 Pink1
Pinx1 Pip4k2a Pip5k1a Pip5k1b Pir Pisd Pithd1 Pitpna Pitpnb Pitpnc1 Pitpnm1 Pitx3 Pkd1 Pkd2 Pkd2l2 Pkdcc Pkia Pkib Pkig Pkm Pkn2 Pkn3 Pknox1 Pla2g15 Pla2g2c
Pla2g2d Pla2r1 Plaa Plaat3 Plac8 Plag1 Plagl2 Plcb1 Plcb4 Plce1 Plcg1 Plch1 Plcxd1 Plcxd2 Pld1 Pld3 Plec Plek Plekha1 Plekha6 Plekha7 Plekha8 Plekhb1 Plekhf2 Plekhg2
Plekhg3 Plekhh2 Plekhh3 Plekhj1 Plekhm1 Plekhm2 Plekhm3 Plgrkt Plin2 Plin3 Plk1 Plk3 Plod1 Plod3 Plp2 Plpbp Plpp5 Plpp6 Plpp7 Pls1 Plscr1 Plxna1 Plxna2 Plxnb1 Plxnb2
Pmepa1 Pmfbp1 Pmm1 Pmpca Pmpcb Pms2 Pmvk Pnma1 Pnma8a Pnma8b Pnn Pno1 Pnpla2 Pnpla6 Pnpla8 Pnpt1 Pnrc1 Poc5 Pofut2 Pogk Pogz Pola1 Pole3 Pole4 Polg
Polg2 Polh Poli Polq Polr1b Polr1c Polr1d Polr1f Polr1g Polr1h Polr1has Polr2a Polr2c Polr2e Polr2i Polr2j Polr2k Polr2l Polr2m Polr3a Polr3f Polr3g Polr3gl Polr3h Polr3k
Polrmt Pom121 Pomgnt1 Pomgnt2 Pomp Pomt1 Pomt2 Pon2 Pop1 Pop4 Pop5 Por Postn Pou2af3 Pou2f1 Pou3f2 Ppan Ppard Ppargc1a Ppargc1b Ppat Ppdpf Ppfia1 Pphln1 Ppib
Ppig Ppih Ppil1 Ppil3 Ppil4 Ppip5k1 Ppip5k2 Ppl Ppm1d Ppm1g Ppm1h Ppm1k Ppm1l Ppox Ppp1cc Ppp1r11 Ppp1r12b Ppp1r12c Ppp1r13l Ppp1r15a Ppp1r15b Ppp1r16a Ppp1r2 Ppp1r35 Ppp1r3d
Ppp1r3f Ppp1r42 Ppp1r7 Ppp1r8 Ppp1r9a Ppp1r9b Ppp2ca Ppp2cb Ppp2r1a Ppp2r2a Ppp2r2b Ppp2r2d Ppp2r3a Ppp2r5a Ppp2r5b Ppp3ca Ppp3cb Ppp3r1 Ppp4c Ppp4r2 Ppp4r3a Ppp4r3b Ppp5c Ppp6c Ppp6r1
Ppp6r3 Pprc1 Ppt1 Pptc7 Ppwd1 Pqbp1 Pradc1 Prag1 Pram1 Pramel7 Prcc Prdm1 Prdm10 Prdm15 Prdm16 Prdm4 Prdm8 Prdm9 Prdx1 Prdx2 Prdx3 Prdx5 Preb Prelid3b Prepl
Prickle1 Primpol Prkaa1 Prkab1 Prkab2 Prkag1 Prkag2 Prkar1a Prkar1b Prkar2a Prkcb Prkce Prkci Prkcz Prkdc Prkg2 Prkn Prl8a2 Prlr Prm2 Prmt3 Prmt5 Prmt6 Prmt7 Prmt8
Proc Prorsd1 Proser1 Prox2 Prpf18 Prpf19 Prpf3 Prpf31 Prpf38a Prpf40a Prpf40b Prpf6 Prpf8 Prr13 Prr14 Prr14l Prr7 Prrc1 Prrg2 Prrg4 Prrt1 Prss36 Prx Prxl2a Psd3
Psen1 Psenen Psma2 Psma3 Psma5 Psma6 Psmb2 Psmb3 Psmb6 Psmc1 Psmc2 Psmc3 Psmc4 Psmd1 Psmd12 Psmd13 Psmd14 Psmd2 Psmd3 Psmd4 Psmd5 Psmd6 Psmd9 Psme2 Psme3
Psmf1 Psmg1 Psmg2 Psmg3 Psmg4 Pspc1 Psph Ptbp1 Ptcd1 Ptcd2 Ptch1 Pten Ptges2 Ptges3l Ptgfr Ptk2b Ptk7 Ptov1 Ptp4a1 Ptpa Ptpn12 Ptpn21 Ptpn23 Ptpn3 Ptpn4
Ptpn5 Ptpn6 Ptpra Ptprd Ptprj Ptprk Ptprn Ptprr Ptprs Ptpru Pts Pus1 Pwwp2a Pxdn Pxk Pxn Pycr1 Pycr2 Pygo2 Pym1 Pyroxd1 Pyurf Qdpr Qpctl Qprt
Qrich1 Qrsl1 Qtgal Qtman Qtrt1 Qtrt2 R3hcc1 R3hcc1l R3hdm1 R3hdm2 Rab11a Rab11fip1 Rab11fip3 Rab12 Rab13 Rab18 Rab1a Rab21 Rab22a Rab23 Rab27a Rab27b Rab2b Rab30 Rab33b
Rab34 Rab35 Rab39a Rab3a Rab3gap1 Rab3gap2 Rab4b Rab5b Rab5c Rab5if Rab6a Rab7 Rab8a Rabac1 Rabep1 Rabgap1 Rabgap1l Rabggtb Rabl2 Rabl6 Rac1 Rac3 Racgap1 Rad1 Rad17
Rad21 Rad23a Rad50 Rad51b Rad52 Rad54l Rad54l2 Rae1 Raet1e Raf1 Rai2 Ralb Ralbp1 Ralgapa2 Ralgps1 Ralgps2 Raly Ramac Ran Ranbp10 Ranbp2 Rangap1 Rap1gap Rap2a Rapgef1
Rapgef2 Rapgef3 Rapgef6 Rara Rarg Rars1 Rars2 Rasa2 Rasal2 Rasgrf1 Rassf1 Rassf4 Rassf6 Rassf7 Raver1 Rb1cc1 Rbak Rbfox2 Rbfox3 Rbks Rbl2 Rbm12b2 Rbm15b Rbm17 Rbm19
Rbm25 Rbm33 Rbm34 Rbm38 Rbm39 Rbm42 Rbm43 Rbm45 Rbm47 Rbm48 Rbm4b Rbm5 Rbm6 Rbm7 Rbm8a Rbms2 Rbmxl1 Rbpj Rbpms Rbsn Rbx1 Rc3h2 Rcan1 Rcan2 Rcan3
Rcc1 Rcc2 Rccd1 Rchy1 Rcn2 Rcor1 Rcor2 Rdh13 Rdh14 Rdh5 Rec114 Rec8 Recql Recql4 Recql5 Reep4 Reep6 Rela Relb Relch Reln Rem2 Repin1 Reps1 Reps2
Rer1 Rere Resf1 Retreg2 Retsat Rev1 Rexo1 Rexo4 Rexo5 Rfc1 Rfc2 Rfc3 Rfc4 Rfesd Rffl Rflnb Rfng Rfwd3 Rfx1 Rfx2 Rfx3 Rfx6 Rgl2 Rgr Rgs11
Rgs12 Rgs13 Rgs3 Rgs4 Rgs6 Rgs8 Rgs9bp Rhbdd1 Rhbdd3 Rhbdl2 Rhob Rhobtb1 Rhot1 Rhot2 Rhov Ric8a Rif1 Rimbp2 Rin2 Riok3 Ripk2 Ripor3 Rit1 Rita1 Rlf
Rlim Rmc1 Rmdn1 Rmdn3 Rmnd1 Rmnd5b Rmp64 Rnase9 Rnaseh2a Rnaseh2b Rnd1 Rnd2 Rnf11 Rnf113a1 Rnf113a2 Rnf114 Rnf121 Rnf126 Rnf128 Rnf133 Rnf139 Rnf141 Rnf145 Rnf146 Rnf149
Rnf157 Rnf166 Rnf167 Rnf168 Rnf170 Rnf185 Rnf187 Rnf19b Rnf2 Rnf20 Rnf213 Rnf214 Rnf216 Rnf217 Rnf225 Rnf227 Rnf24 Rnf25 Rnf26 Rnf32 Rnf38 Rnf4 Rnf44 Rnf5 Rnf6
Rnf7 Rnf7l Rnf8 Rnft1 Rnh1 Rnpep Ro60 Robo1 Robo2 Robo3 Rogdi Romo1 Rora Rorc Rpa1 Rpa3 Rpe Rpf1 Rph3al Rpl10 Rpl13 Rpl13a Rpl15 Rpl18 Rpl18a
Rpl21 Rpl22 Rpl22l1 Rpl26 Rpl27 Rpl28 Rpl3 Rpl32 Rpl35 Rpl35a Rpl36 Rpl36a Rpl37 Rpl37a Rpl38 Rpl39 Rpl4 Rpl5 Rpl7 Rpl7l1 Rpl9 Rplp0 Rpn1 Rpn2 Rpp25
Rpp30 Rprd1b Rprd2 Rps10 Rps12 Rps13 Rps15 Rps16 Rps19bp1 Rps2 Rps20 Rps21 Rps23 Rps27l Rps28 Rps5 Rps6kb1 Rps6kb2 Rps6kc1 Rps6kl1 Rps9 Rptor Rpusd2 Rpusd4 Rragb
Rragc Rragd Rras Rrm1 Rrm2 Rrn3 Rrp1 Rrp15 Rrp36 Rrp8 Rrp9 Rrs1 Rsad1 Rsad2 Rsbn1 Rsph14 Rsph3b Rsph4a Rspo1 Rsrc1 Rsrc2 Rsrp1 Rsu1 Rtbdn Rtcb
Rtel1 Rtf2 Rtkn Rtkn2 Rtl6 Rtn3 Rtn4 Rtn4ip1 Rubcn Rufy2 Rufy3 Rundc1 Rundc3a Rundc3b Runx1t1 Rusc2 Ruvbl1 Ruvbl2 Rwdd1 Rwdd2a Rwdd3 Rwdd4a Rxra Rxrg Ryk
Ryr3 S100a10 S100a16 S100pbp Saa4 Saal1 Sack1d Sacm1l Safb Safb2 Sall4 Samd1 Samd12 Samd13 Samd14 Samd5 Samd8 Samhd1 Samtor Sap30 Sap30bp Sapcd2 Sar1a Sar1b Saraf
Sarnp Sars1 Sars2 Sart1 Sart3 Sass6 Sat1 Satb1 Saxo6 Sbds Sbf1 Sbf2 Sbk1 Sbk2 Sbno1 Scaf1 Scaf8 Scai Scamp1 Scamp3 Scap Scarb2 Sccpdh Scel Scfd1
Scfd2 Scg3 Scg5 Scmh1 Scml4 Scn1a Scnm1 Scnn1g Sco1 Sco2 Scp2 Scpep1 Scrib Scrn1 Scrn3 Scrt2 Sct Scyl1 Scyl3 Sdcbp Sde2 Sdf2l1 Sdf4 Sdha Sdhb
Sdhd Sec11a Sec11c Sec13 Sec14l1 Sec14l2 Sec16a Sec16b Sec22b Sec22c Sec24a Sec24b Sec24c Sec61a1 Sec61a2 Sec61b Sec62 Secisbp2 Secisbp2l Selenbp1 Selenof Selenok Selenos Selenot Selenow
Sem1 Sema3a Sema3f Sema3g Sema6a Sema6c Senp1 Senp2 Senp3 Senp5 Senp7 Senp8 Sephs2 Septin1 Septin11 Septin2 Septin3 Septin9 Serac1 Serbp1 Serf2 Sergef Serhl Serinc1 Serp1
Serpina10 Serpina1c Serpina1d Serpina1e Serpina3a Serpinb5 Serpinc1 Serpine1 Serping1 Serpini1 Sertad1 Sertad3 Sesn1 Setd2 Setd3 Setd5 Setdb2 Setmar Sez6 Sez6l Sez6l2 Sf1 Sf3a2 Sf3a3 Sf3b1
Sf3b2 Sf3b5 Sfi1 Sfpq Sfswap Sft2d1 Sft2d2 Sftpd Sfxn2 Sfxn3 Sgce Sgcz Sgip1 Sgk2 Sgms1 Sgo2 Sgpp1 Sgpp2 Sgta Sh3bgrl3 Sh3bp1 Sh3bp4 Sh3bp5l Sh3gl1 Sh3gl2
Sh3kbp1 Shank1 Shank2 Sharpin Shb Shc4 Shcbp1 Shcbp1l Shf Shfl Shisa4 Shisa5 Shisal1 Shld1 Shmt1 Shoc2 Shox2 Shprh Shroom3 Siae Siah1b Sidt1 Sidt2 Sigirr Sik1
Sik3 Sil1 Sin3a Sipa1l3 Sir2l1 Siral2 Sirt2 Sirt4 Sirt6 Six3 Six5 Skap1 Skap2 Skic2 Skic8 Skida1 Skil Skp1 Skp2 Slain1 Slamf6 Slbp Slc10a4 Slc10a7 Slc11a2
Slc12a5 Slc12a6 Slc13a4 Slc15a4 Slc16a3 Slc16a6 Slc17a5 Slc18a1 Slc19a3 Slc1a4 Slc1a5 Slc22a15 Slc22a21 Slc22a7 Slc23a4 Slc25a11 Slc25a17 Slc25a19 Slc25a23 Slc25a25 Slc25a26 Slc25a28 Slc25a29 Slc25a3 Slc25a32
Slc25a33 Slc25a39 Slc25a4 Slc25a40 Slc25a44 Slc25a51 Slc25a53 Slc25a54 Slc26a11 Slc26a5 Slc27a4 Slc29a1 Slc29a4 Slc2a13 Slc2a5 Slc2a8 Slc30a5 Slc30a8 Slc30a9 Slc31a2 Slc33a1 Slc33a2 Slc35a2 Slc35a4 Slc35a5
Slc35b1 Slc35d3 Slc35e1 Slc35e2 Slc35e4 Slc35g1 Slc35h1 Slc37a4 Slc38a12 Slc38a3 Slc38a5 Slc38a6 Slc39a10 Slc39a11 Slc39a13 Slc39a3 Slc39a6 Slc40a1 Slc44a3 Slc46a1 Slc46a3 Slc47a2 Slc4a10 Slc4a2 Slc4a4
Slc4a7 Slc5a10 Slc5a6 Slc5a9 Slc60a2a Slc66a2 Slc6a19 Slc6a6 Slc6a8 Slc6a9 Slc72a1 Slc7a1 Slc7a4 Slc7a6os Slc7a8 Slc9a1 Slc9a7 Slc9d1 Slco1b2 Slco3a1 Slco4a1 Slf1 Slf2 Slirp Slitrk3
Slitrk5 Slmap Slpi Slu7 Slx4ip Smad1 Smad4 Smad5 Smad6 Smagp Smap2 Smarca4 Smarcb1 Smarcd1 Smarcd2 Smarce1 Smc2 Smc3 Smc4 Smchd1 Smco4 Smdt1 Smg6 Smg7 Smg8
Smg9 Smim1 Smim10l1 Smim12 Smim13 Smim14 Smim22 Smim30 Smim31 Smim33 Smim5 Smim8 Smn1 Smndc1 Smok2a Smpd2 Smpd3 Smpd4 Smpdl3b Smtn Smu1 Smyd2 Smyd4 Snai1 Snai3
Snap23 Snap47 Snapc4 Snapc5 Snapin Snd1 Snf8 Snip1 Snph Snrk Snrnp27 Snrnp40 Snrnp70 Snrpa Snrpa1 Snrpb2 Snrpc Snrpd1 Snrpd2 Snrpd3 Snrpe Snrpf Snrpg Snu13 Snupn
Snw1 Snx1 Snx12 Snx14 Snx17 Snx18 Snx25 Snx27 Snx3 Snx32 Snx5 Soat1 Sobp Socs1 Socs2 Socs3 Sod1 Sorbs2 Sorbs3 Sort1 Sos1 Sowaha Sox12 Sox18 Sox8
Sp1 Sp3 Spa17 Spaca6 Spag1 Spag5 Spag9 Spart Spata13 Spata2 Spata3 Spata31e2 Spata32 Spata45 Spata6l Spc24 Spc25 Spcs2 Spdye4b Specc1l Spef1l Spg11 Spg21 Spg7 Sphk2
Sphkap Spi1 Spink10 Spint2 Spns1 Spock1 Spock2 Spop Spout1 Sppl2c Spred1 Spred2 Spred3 Sprr1a Sprtn Spry1 Spry2 Spry4 Spryd3 Spryd4 Spryd7 Spsb1 Spsb3 Sptan1 Sptbn1
Sptbn4 Sptlc1 Spty2d1 Sqle Sqstm1 Sra1 Srd5a1 Srd5a3 Srebf1 Srebf2 Srek1ip1 Srf Srfbp1 Srgap2 Srl Srp14 Srp19 Srp68 Srp9 Srpra Srprb Srr Srrd Srrm3 Srrm4
Srrt Srsf1 Srsf11 Srsf2 Srsf3 Srsf4 Srsf5 Srsf9 Srxn1 Ss18 Ss18l2 Ssb Ssbp2 Ssbp3 Ssbp4 Ssh2 Ssna1 Sspn Ssr4 Ssrp1 Sstr1 Sstr2 Sstr3 Sstr5 Ssu72
Ssx2ip St13 St18 St6galnac3 St6galnac4 St7 St8sia1 St8sia5 Stag2 Stam Stam2 Stard10 Stard3nl Stard4 Stard6 Stard7 Stat3 Stat5b Stau1 Stau2 Stbd1 Steap1 Steap2 Stil Stip1
Stk10 Stk11 Stk11ip Stk16 Stk17b Stk3 Stk32a Stk32c Stk36 Stk4 Stk40 Stkld1 Stmn1 Stom Stoml1 Stoml2 Ston1 Stox2 Stpg1 Stradb Strbp Strip1 Strn4 Stt3b Stum
Stx16 Stx18 Stx1a Stx3 Stx4a Stx5a Stx7 Stx8 Stxbp1 Stxbp2 Stxbp3 Stxbp5 Stxbp5l Styx Styxl1 Sub1 Sucla2 Suclg1 Suco Sufu Sugct Sugp1 Sugp2 Sult2b1 Sumf1
Sumo1 Sumo2 Supt20 Supt3 Supt4a Supt5 Supv3l1 Surf1 Surf2 Surf4 Surf6 Susd1 Susd3 Suv39h2 Suz12 Sv2a Sval2 Svil Svopl Swi5 Swsap1 Syap1 Syce2 Syde2 Syk
Syn3 Syne1 Syne4 Syngr1 Syngr4 Synj2 Synrg Syp Sys1 Syt14 Syt5 Syt7 Syvn1 Taar4 Tacc2 Tacc3 Taco1 Tada2a Tada3 Taf10 Taf11 Taf12 Taf13 Taf1b Taf3
Taf4 Taf5 Taf5l Taf6 Taf6l Taf7 Taf9 Tafa5 Tagln2 Tagln3 Taldo1 Tamm41 Tanc2 Tango2 Tank Taok1 Taok2 Tapbp Tarbp2 Tardbp Tars2 Tas1r1 Tas2r115 Tasor Tasor2
Tatdn3 Tbata Tbc1d10a Tbc1d10b Tbc1d13 Tbc1d14 Tbc1d15 Tbc1d16 Tbc1d19 Tbc1d22a Tbc1d22b Tbc1d23 Tbc1d25 Tbc1d30 Tbc1d32 Tbc1d5 Tbc1d7 Tbc1d9 Tbc1d9b Tbcb Tbccd1 Tbcel Tbck Tbl3 Tbp
Tbrg1 Tbrg4 Tcea1 Tcea2 Tceal5 Tceal9 Tceanc2 Tcerg1 Tcerg1l Tcf12 Tcf19 Tcf3 Tcf4 Tchp Tcim Tcof1 Tcp1 Tcp11 Tcp11l2 Tctn1 Tctn3 Tdh Tdo2 Tdp1 Tdp2
Tdrd3 Tdrkh Tdrp Tecpr2 Tedc2 Tef Tefm Telo2 Tenm2 Tenm3 Tent2 Tent4b Tent5a Tepsin Terb1 Terf2 Terf2ip Tes Tesk2 Tesmin Tet1 Tet2 Tet3 Tex10 Tex15
Tex261 Tex264 Tex30 Tex9 Tfam Tfap4 Tfb1m Tfdp2 Tfeb Tff3 Tfg Tfip11 Tfpt Tfrc Tgds Tgfb2 Tgfb3 Tgfbrap1 Tgm2 Tgm7 Tgs1 Th Thap1 Thap12 Thap7
Them4 Them6 Thg1l Thoc1 Thra Thrap3 Thrb Thsd7a Thtpa Thumpd1 Thumpd3 Tiam1 Ticam2 Ticrr Tigar Tigd5 Timcc Timm10b Timm17a Timm17b Timm22 Timm23 Timm44 Timm50 Timm8b
Timm9 Timp2 Tiparp Tirap Tk1 Tlcd1 Tlcd2 Tle1 Tle2 Tle4 Tle6 Tlk1 Tln1 Tlnrd1 Tlr11 Tm2d1 Tm2d2 Tm4sf4 Tm6sf1 Tm7sf2 Tm9sf1 Tm9sf3 Tm9sf4 Tmbim1 Tmbim4
Tmc6 Tmcc1 Tmcc2 Tmco1 Tmco6 Tmed10 Tmed2 Tmed3 Tmed4 Tmed9 Tmem101 Tmem106c Tmem107 Tmem115 Tmem120a Tmem120b Tmem126a Tmem129 Tmem131l Tmem132a Tmem135 Tmem147 Tmem150a Tmem150c Tmem161a
Tmem164 Tmem167 Tmem167b Tmem168 Tmem170 Tmem175 Tmem179b Tmem183a Tmem184a Tmem184c Tmem185b Tmem19 Tmem191 Tmem198 Tmem198b Tmem203 Tmem208 Tmem214 Tmem217 Tmem218 Tmem222 Tmem223 Tmem229b Tmem237 Tmem245
Tmem248 Tmem258 Tmem259 Tmem260 Tmem263 Tmem267 Tmem33 Tmem35b Tmem39a Tmem40 Tmem41a Tmem43 Tmem59 Tmem60 Tmem63a Tmem65 Tmem67 Tmem68 Tmem69 Tmem80 Tmem89 Tmem9 Tmem92 Tmem94 Tmem95
Tmem98 Tmod1 Tmod2 Tmpo Tmprss11a Tmprss4 Tmprss5 Tmprss7 Tmt1a Tmtc1 Tmtc4 Tmub1 Tmub2 Tmx2 Tmx4 Tnfaip1 Tnfaip2 Tnfaip8l3 Tnfrsf12a Tnfrsf14 Tnfrsf21 Tnfrsf9 Tnfsf9 Tnip2 Tnk2
Tnni3 Tnni3k Tnnt1 Tnpo1 Tnpo2 Tnrc18 Tob1 Tob2 Toe1 Tollip Tom1l2 Tomm20 Tomm22 Tomm40 Tomm5 Tomm7 Top2a Top2b Top3b Top6bl Tor1a Tor1aip2 Tor1b Tor3a Tox
Tox4 Tpbg Tpcn1 Tpd52 Tpd52l1 Tpd52l2 Tph2 Tpi1 Tpk1 Tpm1 Tpm4 Tpmt Tpp2 Tppp3 Tpr Tpra1 Tprg1l Tprn Tra2a Tra2b Trabd Traf2 Traf6 Traip Tram1
Tram1l1 Trap1 Trappc11 Trappc13 Trappc14 Trappc2b Trappc2l Trappc3 Trappc6a Trappc8 Trappc9 Trav23 Trbv31 Trdmt1 Trgv7 Triap1 Trib1 Trib3 Trim17 Trim2 Trim23 Trim24 Trim25 Trim3 Trim32
Trim35 Trim37 Trim41 Trim44 Trim45 Trim46 Trim62 Trim67 Trim68 Trim7 Trim9 Trio Trip11 Trip12 Trip13 Trip4 Trir Trit1 Trmo Trmt1 Trmt10a Trmt10c Trmt11 Trmt112 Trmt13
Trmt6 Trmt61a Trmu Trnt1 Trp53 Trp53bp1 Trp53bp2 Trp53i13 Trp53inp1 Trp53inp2 Trp53rka Trp53rkb Trpa1 Trpc4ap Trpm1 Trpm2 Trpm3 Trpm7 Trpm8 Trps1 Trpv2 Trub1 Trub2 Tsc1 Tsc2
Tsc22d1 Tsc22d2 Tsen15 Tsen2 Tsen54 Tsfm Tsga10 Tsga13 Tshz1 Tshz2 Tsku Tsn Tsnax Tsnaxip1 Tspan13 Tspan15 Tspan3 Tspan31 Tspan33 Tspan4 Tspan5 Tspyl2 Tspyl4 Tsr1 Tsr2
Tssk4 Tssk6 Tst Ttc1 Ttc13 Ttc14 Ttc21b Ttc23l Ttc28 Ttc29 Ttc32 Ttc39a Ttc39b Ttc39d Ttc4 Ttc41 Ttc5 Ttc7 Ttc7b Ttc8 Ttc9 Ttf1 Ttf2 Tti1 Ttk
Ttll1 Ttll10 Ttll11 Ttll13 Ttll7 Ttll9 Ttn Ttpal Ttyh1 Tuba1a Tuba3a Tuba4a Tuba8 Tubb2a Tubb3 Tubb4b Tubb5 Tubb6 Tubd1 Tube1 Tubg2 Tubgcp2 Tubgcp3 Tubgcp4 Tubgcp6
Tufm Tulp4 Tusc2 Tut1 Tut4 Tut7 Tvp23b Twf2 Twsg1 Txn2 Txndc12 Txndc16 Txndc17 Txndc9 Txnip Txnl1 Txnl4b Txnrd1 Txnrd2 Tyms Tyw1 Tyw2 Tyw3 Tyw5 Tzmp1
U2af1l4 U2surp Uaca Uap1l1 Uba1 Uba2 Uba5 Uba52 Uba6 Ubac1 Ubac2 Ubald1 Ubald2 Ubap1l Ubap2 Ubb Ubc Ube2b Ube2c Ube2d1 Ube2d3 Ube2e3 Ube2f Ube2g2 Ube2i
Ube2j2 Ube2l6 Ube2n Ube2o Ube2q1 Ube2q2 Ube2s Ube2v1 Ube2v2 Ube2w Ube2z Ube3a Ube3d Ube4a Ubfd1 Ubiad1 Ubl3 Ubl5 Ubl7 Ublcp1 Ubp1 Ubqln1 Ubqln4 Ubr1 Ubr3
Ubr4 Ubr5 Ubtd2 Ubxn1 Ubxn10 Ubxn11 Ubxn7 Uchl1 Uchl3 Uchl5 Ucp2 Uevld Ufl1 Ufm1 Ugcg Ugdh Uggt1 Uggt2 Uhmk1 Uhrf1 Uhrf2 Ulbp1 Ulk2 Umad1 Unc119
Unc50 Unc5b Unc79 Unc93a Ung Unkl Uox Upf2 Upp1 Upp2 Uprt Uqcc3 Uqcc4 Uqcr10 Uqcr11 Uqcrc1 Uqcrc2 Uqcrfs1 Uqcrh Uqcrq Urb2 Urgcp Urm1 Urod Uros
Usb1 Usf2 Ush1g Ush2a Uso1 Usp1 Usp10 Usp11 Usp12 Usp16 Usp18 Usp20 Usp22 Usp28 Usp29 Usp3 Usp30 Usp31 Usp32 Usp34 Usp35 Usp36 Usp38 Usp39 Usp40
Usp42 Usp43 Usp45 Usp46 Usp48 Usp5 Usp53 Usp54 Uspl1 Utp15 Utp18 Utp25 Utp6 Uty Uvssa Vac14 Vamp1 Vamp2 Vangl2 Vapa Vapb Vasp Vat1 Vat1l Vav2
Vcp Vcpkmt Vdac1 Vdac2 Vdr Vegfa Vegfd Vezf1 Vgf Vgll3 Vgll4 Vil1 Vill Vim Vkorc1 Vkorc1l1 Vldlr Vma21 Vmac Vmn2r106 Vmn2r24 Vmn2r76 Vps11 Vps13c Vps13d
Vps16 Vps25 Vps26b Vps26c Vps28 Vps33a Vps35l Vps37a Vps37c Vps37d Vps39 Vps50 Vps51 Vps72 Vps8 Vps9d1 Vrk1 Vrk2 Vrk3 Vstm2l Vta1 Vti1a Vti1b Vwa2 Vwa3b
Vwa5b2 Vwf Wac Wars1 Wars2 Washc1 Washc2 Washc4 Wbp1l Wbp2 Wbp4 Wdcp Wdfy1 Wdfy2 Wdfy3 Wdr1 Wdr11 Wdr12 Wdr17 Wdr18 Wdr24 Wdr25 Wdr26 Wdr3 Wdr31
Wdr36 Wdr37 Wdr4 Wdr41 Wdr43 Wdr45 Wdr45b Wdr47 Wdr48 Wdr49 Wdr5 Wdr53 Wdr59 Wdr62 Wdr70 Wdr74 Wdr75 Wdr76 Wdr81 Wdr82 Wdr83 Wdr83os Wdr90 Wdr95 Wdsub1
Wfdc3 Wfikkn1 Wfs1 Whamm Wif1 Wipi1 Wiz Wnk1 Wnk4 Wrap53 Wrap73 Wrnip1 Wsb1 Wsb2 Wtap Wwc1 Wwox Xab2 Xbp1 Xcl1 Xkr6 Xlr3a Xndc1 Xntrpc Xpa
Xpnpep1 Xpnpep3 Xpo4 Xpo5 Xpo6 Xpr1 Xrcc3 Xrcc4 Xrcc6 Xrn1 Xrra1 Xxylt1 Xylb Xylt1 Yaf2 Yars1 Yars2 Ybx1 Ybx2 Ybx3 Yif1a Yipf1 Yipf2 Yipf3 Yipf5
Yipf6 Yju2 Yju2b Ylpm1 Yme1l1 Yod1 Ypel2 Ypel3 Ypel5 Yrdc Ythdc1 Ythdf1 Ythdf2 Ywhab Ywhae Ywhah Ywhaq Ywhaz Zbed4 Zbed6 Zbtb1 Zbtb11 Zbtb12 Zbtb17 Zbtb18
Zbtb2 Zbtb20 Zbtb21 Zbtb22 Zbtb24 Zbtb25 Zbtb26 Zbtb32 Zbtb33 Zbtb34 Zbtb4 Zbtb40 Zbtb43 Zbtb49 Zbtb6 Zbtb7a Zbtb7b Zbtb9 Zc2hc1a Zc3h10 Zc3h11a Zc3h12a Zc3h13 Zc3h14 Zc3h18
Zc3h3 Zc3h6 Zc3h7a Zc3hav1l Zc3hc1 Zcchc10 Zcchc14 Zcchc17 Zcchc2 Zcchc4 Zcchc9 Zcrb1 Zdhhc14 Zdhhc18 Zdhhc2 Zdhhc20 Zdhhc24 Zdhhc4 Zdhhc6 Zdhhc7 Zdhhc9 Zeb1 Zer1 Zfand2a Zfand4
Zfand6 Zfhx2 Zfhx3 Zfp101 Zfp106 Zfp110 Zfp111 Zfp113 Zfp119a Zfp120 Zfp128 Zfp142 Zfp146 Zfp148 Zfp157 Zfp189 Zfp202 Zfp207 Zfp212 Zfp219 Zfp235 Zfp267 Zfp27 Zfp275 Zfp276
Zfp280b Zfp280d Zfp282 Zfp287 Zfp292 Zfp300 Zfp335 Zfp341 Zfp35 Zfp352 Zfp354b Zfp36 Zfp365 Zfp367 Zfp383 Zfp384 Zfp398 Zfp407 Zfp408 Zfp414 Zfp420 Zfp423 Zfp426 Zfp444 Zfp446
Zfp451 Zfp457 Zfp467 Zfp472 Zfp473 Zfp493 Zfp51 Zfp511 Zfp512 Zfp513 Zfp516 Zfp518a Zfp521 Zfp526 Zfp560 Zfp563 Zfp566 Zfp568 Zfp574 Zfp593 Zfp597 Zfp605 Zfp607b Zfp608 Zfp609
Zfp61 Zfp612 Zfp619 Zfp62 Zfp622 Zfp623 Zfp629 Zfp638 Zfp639 Zfp646 Zfp65 Zfp652 Zfp655 Zfp661 Zfp664 Zfp668 Zfp672 Zfp677 Zfp68 Zfp687 Zfp688 Zfp689 Zfp69 Zfp692 Zfp704
Zfp707 Zfp710 Zfp719 Zfp729a Zfp729b Zfp738 Zfp74 Zfp740 Zfp747l1 Zfp768 Zfp770 Zfp777 Zfp788 Zfp809 Zfp810 Zfp82 Zfp827 Zfp839 Zfp846 Zfp865 Zfp866 Zfp868 Zfp874a Zfp882 Zfp9
Zfp92 Zfp932 Zfp933 Zfp935 Zfp938 Zfp94 Zfp945 Zfp948 Zfp950 Zfp956 Zfp958 Zfp959 Zfp960 Zfp961 Zfp963 Zfp972 Zfp975 Zfp976 Zfp982 Zfp994 Zfpl1 Zfyve1 Zfyve21 Zfyve26 Zfyve9
Zgrf1 Zhx3 Zim1 Zkscan1 Zkscan16 Zkscan17 Zkscan2 Zkscan4 Zkscan5 Zmat2 Zmat5 Zmiz1 Zmpste24 Zmym3 Zmym4 Zmym6 Zmynd11 Zmynd8 Znhit1 Znhit6 Znrd2 Znrf2 Zpbp2 Zpr1 Zranb1
Zranb3 Zscan2 Zscan21 Zscan22 Zscan25 Zscan29 Zscan5b Zswim4 Zup1 Zw10 Zwilch Zxdc Zzef1 Zzz3
